ERICH4 (Homo sapiens): relations recorded in curated interaction databases

ERICH4 interacts with PPP2R5A (IntAct/BioGRID) [PMID 32296183]; SUOX (IntAct/BioGRID) [PMID 32296183].